# COIL

Organism: Homo sapiens
Source: Harmonizome dataset Pathway Commons Protein-Protein Interactions
Set type: interacting protein
Association: protein-protein associations from low-throughput or high-throughput protein-protein interaction data
Measurement: association by data aggregation

coilin. The protein encoded by this gene is an integral component of Cajal bodies (also called coiled bodies). Cajal bodies are nuclear suborganelles of varying number and composition that are involved in the post-transcriptional modification of small nuclear and small nucleolar RNAs. The N-terminus of the coilin protein directs its self-oligomerization while the C-terminus influences the number of nuclear bodies assembled per cell. Differential methylation and phosphorylation of coilin likely influences its localization among nuclear bodies and the composition and assembly of Cajal bodies. This gene has pseudogenes on chromosome 4 and chromosome 14. [provided by RefSeq, Jul 2008] (NCBI Entrez Gene Database, 8161)

Genes (309):
DEK, SDAD1, VRK1, GPATCH4, TGS1, LACTB, PREPL, AK3, MYLK2, RPS25, DBN1, SCYL1, PPRC1, MYL6, ELOA2, KLHL8, CDK11B, PRRC2C, ARK2N, CCNL1, NKAPD1, ZNF638, AUTS2, FXR2, PRMT1,
RYBP, NKAP, RPLP0, MYH7, PLRG1, FBRS, DOK6, BCAS2, NOP56, SNRPE, MYH7B, EPS15L1, SNRPN, SENP3, NRP1, CSNK2A2, WRAP53, URB1, LARP7, MAD1L1, SAP18, HNRNPCL1, BCLAF1, POM121, HADHB,
VCP, CDK11A, KANK2, MYO1D, EXOSC4, RPL10A, TTC21B, DHX9, KPNA3, HNRNPF, MAX, PURA, NOP10, RPS3, CCDC136, KAZN, PABPC1, NEFH, BCR, SEMG2, NIF3L1, LACTB2, BAIAP2L1, CSNK2B, E2F1,
KLHL42, CSE1L, PTPN23, WDR43, MYH14, KMT2A, HSPA1B, PSMA1, ZSWIM9, RIMS2, RPS4X, MYH4, MKI67, NOLC1, LAMB1, FHL5, MYBBP1A, SRRM1, HNRNPH2, FTSJ3, CDK2, RPL29, RBM10, PIAS4, EIF3J,
UBL5, ZC3HAV1, VPS41, RUVBL2, PIP4K2B, ACTB, DHX15, DHX30, PSMD12, XRCC5, NKRF, EIF2A, RNF111, CCNE1, WNK4, BRD2, HADHA, SNX6, RSL1D1, DNAJA3, BYSL, CGN, RRP1B, LAS1L, SMN2,
RPS18, STAU1, HSPA8, SHROOM3, GTF2F1, RPL7, UBN1, ZNF277, ZFP91, PRPF19, SDC2, PTCD3, PINX1, FBRSL1, MED17, ZNHIT3, BAZ1A, PICK1, MRPS15, WDR5, ACTN1, GAR1, PRMT8, EFCAB14, PIP4K2C,
LIMA1, RFC2, TAF1, ZC3H18, HABP4, ZNHIT6, RPL7A, WDR18, CEP70, THRAP3, NUDT18, TFCP2, SSB, SPOUT1, UBC, GTF3C4, RPL23, PIP4K2A, MED4, SRRM2, GPATCH2, SNRPB, MED1, GPC4, RPS16,
IPO5, EXOSC10, HNRNPA1, GTF3C3, CCDC159, SNU13, RPS27L, WWOX, KPNB1, SNRPD3, MYO5B, ACSM2B, MRPS22, KPNA6, DDX21, FBL, PKP3, APP, ZNF512B, TARDBP, TCAF1, GNL3, NAT10, RPL18A, SURF6,
ESR1, PELP1, MYC, PSME3, KPNA2, SUMO2, GSN, NEBL, SNRPD1, KLC2, LRRC59, AKAP8, GTF3C2, DDX20, CNTRL, VMAC, RPS9, RBM28, TCOF1, MIDEAS, H2BC12L, XRCC6, UBD, SQSTM1, RRP1,
HAGHL, PURB, MLLT1, ACTN4, C1QBP, UBA52, NRIP1, VRK2, RING1, ATXN1, ZBTB25, RNF2, KYNU, RBM14, YAF2, MYH13, CDC5L, RFC1, POLR1E, CEP76, DDX50, PNN, NHP2, CCDC59, SNRPD2,
CSNK2A1, PLEKHG4, RRP12, SMARCA5, RPS11, SAP30BP, KALRN, NCOA3, DKC1, ZNF687, CYB5R2, SIRT7, DCAF7, RUVBL1, CCNL2, CWC15, RPS26, HIRIP3, PWP1, GTF3C5, H4C6, TSPYL2, PIP, EIF3B, RPS13,
USPL1, STK31, TAF9, ESR2, KLC4, HNRNPUL1, ZFR, PCGF3, RPL36AL, FMR1, UBR3, NTAQ1, EFTUD2, KPNA1, NUFIP1, GCC1, ACTN2, RRP9, SPTBN2, RFC4, GCC2, CPT1A, MYO1C, RPS17, RPL17,
DHX16, ATXN1L, PPM1G, GTPBP4, PCGF5, NOP58, HMBOX1, LNX1, SART3

Link: http://www.ncbi.nlm.nih.gov/gene/8161
